Organism: Mus musculus
Source: Mouse Genome Informatics, Mammalian Phenotype annotations of single-gene genotypes

Genes whose perturbation gives this phenotype (2):
- Csgalnact1 (chondroitin sulfate N-acetylgalactosaminyltransferase 1): Csgalnact1<tm1.1Migar>/Csgalnact1<tm1.1Migar> PMID:30459452
- Zfp469 (zinc finger protein 469): Zfp469<em1Chms>/Zfp469<em1Chms> PMID:34368841

Phenotype: abnormal cornea stroma collagen fibril morphology
any structural anomaly of the connective tissue bundles in the extracellular matrix of corneal stroma that are composed of collagen, and play a role in tissue strength and elasticity
Identifier: MP:0011650
Synonyms: abnormal corneal stroma collagen fibril morphology
Parent terms: is a abnormal cornea stroma morphology
